Klippel-Feil syndrome 4
Drosophila melanogaster, Alliance of Genome Resources disease annotations

A Klippel-Feil syndrome that has material basis in homozygous mutation in the MYO18B gene on chromosome 22q12.

Identifier: DOID:0080592
Synonyms: KFS4; Klippel-Feil anomaly-myopathy-facial dysmorphism syndrome; Klippel-Feil syndrome 4, autosomal recessive, with myopathy and facial dysmorphism; Klippel-Feil syndrome 4, autosomal recessive, with nemaline myopathy and facial dysmorphism; MYO18B-related condition; MYO18B-RELATED DISORDERS
Parent terms: is a autosomal recessive disease; is a Klippel-Feil syndrome; is a nemaline myopathy; is a Craniofacial Abnormalities
Evidence codes: IEA electronic annotation

Associated genes (1):
- Mhcl (Myosin heavy chain-like): implicated via orthology, IEA based on MYO18B (Hsa)
